Organism: Homo sapiens
Source: DisGeNET, all sources
Class: Disease or Syndrome

Score 0.1 to 0.3 (11):
DSC2, DSG2, LMNA, DSP, JUP, PKP2, RYR2, TGFB3, TAX1BP3, TMEM43, P2RX5-TAX1BP3

Score below 0.1, mostly text-mined (4):
NPPA, NPPB, PTPN11, SCN5A

Disease: Right ventricular cardiomyopathy
UMLS: C2063326
